Compound: radiotherapy
Species: Homo sapiens
Database: DGIdb

Targets (20):
- GSTM1 (glutathione S-transferase mu 1): PharmGKB
- TNF (tumor necrosis factor): PharmGKB
- CDH2 (cadherin 2): PharmGKB
- CXCL8 (C-X-C motif chemokine ligand 8): PharmGKB
- TGFB1 (transforming growth factor beta 1): PharmGKB
- OSMR (oncostatin M receptor): PharmGKB
- NFKB1 (nuclear factor kappa B subunit 1): PharmGKB
- CDK1 (cyclin dependent kinase 1): PharmGKB
- MUTYH (mutY DNA glycosylase): PharmGKB
- TMEM167A (transmembrane protein 167A): PharmGKB
- ATM (ATM serine/threonine kinase): PharmGKB
- RIGI (RNA sensor RIG-I): PharmGKB
- TANC1 (tetratricopeptide repeat, ankyrin repeat and coiled-coil containing 1): PharmGKB
- CACNA2D3 (calcium voltage-gated channel auxiliary subunit alpha2delta 3): PharmGKB
- OSGEP (O-sialoglycoprotein endopeptidase): PharmGKB
- PRKCE (protein kinase C epsilon): PharmGKB
- TP53 (tumor protein p53): PharmGKB
- KDR (kinase insert domain receptor): PharmGKB
- AREG (amphiregulin): PharmGKB
- APEX1 (apurinic/apyrimidinic endodeoxyribonuclease 1): PharmGKB
